Compounds and their targets, Probes & Drugs
Organism: Homo sapiens

Buphedrone (hydrochloride): SLC6A3 (biochemical pActivity 6.39)
PD177868: SLC6A3 (biochemical pActivity 6.42)
PD177826: SLC6A3 (biochemical pActivity 6.43)
PF-04449613: SLC6A3 (biochemical pActivity 6.53); PDE9A (biochemical pActivity 7.66; cellular pActivity 7.9)
PD179498: SLC6A3 (biochemical pActivity 6.54); SIGMAR1 (biochemical pActivity 5.5)
(+/-)-threo-3-Fluororitalinol: SLC6A3 (biochemical pActivity 6.55)
PD177842: SLC6A3 (biochemical pActivity 6.57)
PD177822: SLC6A3 (biochemical pActivity 6.62)
ETRYPTAMINE: SLC6A3 (biochemical pActivity 6.63); SLC6A4 (biochemical pActivity 7.63); SLC6A2 (biochemical pActivity 6.19)
PD177828: SLC6A3 (biochemical pActivity 6.65)
PPAP, (-): SLC6A3 (biochemical pActivity 6.66); SIGMAR1 (biochemical pActivity 8.14)
D-257A: SLC6A3 (biochemical pActivity 6.66); SLC6A4 (biochemical pActivity 4.89); SLC6A2 (biochemical pActivity 6.02)
AMINOREX: SLC6A3 (biochemical pActivity 6.67); SLC6A4 (biochemical pActivity 5.91)
PD177854: SLC6A3 (biochemical pActivity 6.69)
(+/-)-threo-N-(3-Phenylpropyl)ritalinol: SLC6A3 (biochemical pActivity 6.71)
PD177838: SLC6A3 (biochemical pActivity 6.76)
PD178779: SLC6A3 (biochemical pActivity 6.79); SIGMAR1 (biochemical pActivity 5.57)
TAMETRALINE: SLC6A3 (biochemical pActivity 6.82); SLC6A4 (biochemical pActivity 6.08); CHRM2 (biochemical pActivity 5.33)
PD177840: SLC6A3 (biochemical pActivity 6.84)
PD177850: SLC6A3 (biochemical pActivity 6.89)
PD184776: SLC6A3 (biochemical pActivity 6.89)
LINACLOTIDE: SLC6A3 (biochemical pActivity 6.89); GUCY2C (agonist; biochemical pActivity 8.91; drug target)
PD184765: SLC6A3 (biochemical pActivity 6.9)
PD177852: SLC6A3 (biochemical pActivity 6.95)
PD177870: SLC6A3 (biochemical pActivity 6.97)
PD177834: SLC6A3 (biochemical pActivity 6.98)
PD188622: SLC6A3 (biochemical pActivity 7.01)
LOBELANE: SLC6A3 (biochemical pActivity 7.01); SLC6A2 (biochemical pActivity 5.74); SLC6A4 (biochemical pActivity 6.28)
D-257C: SLC6A3 (biochemical pActivity 7.02); SLC6A2 (biochemical pActivity 6.5); SLC6A4 (biochemical pActivity 5.13)
PD178026: SLC6A3 (biochemical pActivity 7.04); BCHE (biochemical pActivity 6.22)
PD177848: SLC6A3 (biochemical pActivity 7.1)
ICX5608989: SLC6A3 (biochemical pActivity 7.15); SLC6A4 (biochemical pActivity 6.07)
PD177810: SLC6A3 (biochemical pActivity 7.18)
PD192459: SLC6A3 (biochemical pActivity 7.19)
CENTANAFADINE: SLC6A3 (biochemical pActivity 7.22); SLC6A2 (biochemical pActivity 8.0); SLC6A4 (biochemical pActivity 4.05)
N-Benzylmethylphenidate: SLC6A3 (biochemical pActivity 7.28)
Mephedrone: SLC6A3 (biochemical pActivity 7.31); SLC6A4 (biochemical pActivity 6.93)
PD177866: SLC6A3 (biochemical pActivity 7.38)
PD178781: SLC6A3 (biochemical pActivity 7.44); SIGMAR1 (biochemical pActivity 5.54)
PD039355: SLC6A3 (biochemical pActivity 7.46)
